Organism: Homo sapiens
Source: miEAA, NPInter mature

microRNAs (1):
- hsa-miR-7-1-3p

microRNA set: Cdr1as
